Organism: Homo sapiens
Source: Harmonizome dataset Roadmap Epigenomics Histone Modification Site Profiles (part 2 of 2)
Set type: histone modification site profile
Association: gene-histone modification site profile associations by modification of histone near gene in cell or tissue
Measurement: histone DNA-binding by ChIP-seq

Genes, continued:
HTR2C, DHRS7, ATR, ARK2C, ETV3, MINDY3, EFCAB10, CA11, CCDC14, TPST1, GTF2E1, CILK1, UQCRB, RPA1, IVNS1ABP, PDE10A, MB21D2, SLC30A2, CTSL, BBOX1, CA5BP1, POM121C, PLRG1, H2AC25, DOK4,
OSBPL8, DDX46, FPGT-TNNI3K, KCNIP2, CCDC122, MYO5A, PTRH2, ELOA, ZNF724, GNA13, BANK1, CCPG1, CDKL5, NOVA1, GOLGA4, CNIH1, DDX5, GARS1, KRT8, GABPB2, FAM111B, HPS3, NFE2L2, EZH2, AADAT,
ACP6, PCM1, ABCC4, FLJ16779, MICU2, KCNA3, LOC439994, UBE2QL1, ELMOD2, TIMCC, NUDCD1, FBXO45, UNC5CL, NAP1L3, HECTD4, ANAPC4, CWF19L2, NUDT12, SPAG5, NUDT21, GOLT1B, SVIP, ZBED3, SEPTIN7P2, BTD,
ABHD17C, SCO1, WEE1, NKIRAS1, EEFSEC, PAX1, PTS, CAPN7, MRPL20, CRTC3, ADNP, MIR518A2, FCF1, SMG7, CDH4, CCNH, SLAIN2, DCPH1, SLC35E4, CAB39L, PBRM1, CNNM2, PXMP4, NFYB, ROCK2,
MGA, SEMA4B, GIPC2, SCRN3, SNU13, CDX2, DCTN4, ASXL2, LMBR1, NKAIN3, TMSB4X, ZFP90, TEX9, ECPAS, ZNF189, MFSD6, NME6, SCN3B, MVK, ERMARD, FCHSD1, CCDC39, CNEP1R1, PILRB, DENND1B,
SEC14L4, FBXL5, C16orf82, TOMM5, COG2, TIMM8A, HELQ, INO80C, MTMR10, GUSBP2, NCK1, KIF1B, SYF2, RP2, ATG13, IL20RB, WDR43, DYNLL2, SMARCC2, RALB, MTHFD2, VPS26B, PBX3, TWIST2, CCDC88A,
PPP3CC, PSMD3, ZNF106, TMEM50A, TVP23C, USP38, KATNAL1, GLTP, NHSL2, RNF7, TVP23C-CDRT4, RAB11A, GCC2, SMIM8, NAMPT, ZCCHC4, FAM86DP, FZD5, CHORDC1, SLC30A1, DMXL1, PTCH2, RMST, GON7, GDPD1,
NUP133, RHPN1, NEK11, NHLRC2, NKG7, ZDHHC13, GABPA, ZNF430, PLEKHM3, KLHL32, CREBRF, NKX2-2, SRD5A3, TRIP11, DYRK1A, MICAL3, RUSC1, PUM1, CELF1, ZNF563, GRINA, KMT2C, RAD51AP1, HDX, MROH8,
CWH43, EXOSC7, EIF4EBP2, COMMD3-BMI1, FAM47E, DNAAF3, TMBIM4, AKAP1, USP27X, NAA60, WARS2, CCDC86, FAM156A, PARP11, MBIP, IFT70B, IFI6, CCDC180, ULBP1, MTF1, CNOT11, PCMTD1, BNC1, MPP2, MIR9-3,
FAM120B, MATCAP2, PLEKHA5, TTBK2, NDUFB3, ECD, FBXO33, ACTR5, DICER1-AS1, MYSM1, TRPC6, C3orf38, RFXAP, LONP2, MOSPD1, RPP30, SNX24, EEF1AKMT2, SLC25A27, DTNB, HIGD1A, GLDN, ZNF267, BAALC, MTHFD2L,
KIF15, CDC50B, ADD1, MED9, IDH3B, BTBD10, PRCP, PAQR8, WAC, RAB23, UQCRQ, ALG8, EEF2KMT, DDX24, SNORA74A, SPOPL, MIR4692, SHPRH, ERC2, ATAD3B, GDPD5, MIR4420, CCDC82, DMAC2L, RTRAF,
ZNF16, LYRM7, SNORA51, DCAF16, KCTD9, METAP1, SAMD12, SELENOI, PDIK1L, INTS2, CFAP61, HSDL2, YAE1, ZNF26, ZNF165, ZNF615, LINC00208, CERT1, STIL, TXNDC9, MAF, TET3, LOC391322, PTF1A, LOC100507391,
PSMD1, PRKAA1, UPP1, SP9, COQ6, ZNF335, BLZF1, UTP25, CIDEB, PAM, CCM2, ZNF785, ARHGAP21, C1orf74, MYL4, PLS1, RNF6, AAGAB, MPRIP, CRIPT, DLEU1, FBXO11, ATP9B, CCNB1, ADAMTS19,
MAPK6, LOC285074, SPECC1L, ACOT1, MIR3180-4, UACA, GLIPR1L2, APOBEC3D, MIMS1, SMARCA5, KLK2, RNF113A, FAM151B, KCND1, TRIM38, BRK1, IMMP1L, SYNJ1, PYGM, ERN1, H3C8, TRPC4, HSP90B1, PPP1R8, HOXA2,
NAT16, IGF2BP2, SUSD6, RHOV, ETNPPL, ZNF226, PRPS1, DNER, OTP, SLC25A12, BRCA2, NMT1, ANKRD13A, PREX2, ATP6V1B2, UBR7, CCDC33, PCDHAC1, TUBGCP5, MIR3939, ZNF160, ZC2HC1A, DZIP3, TAF15, SNX13,
RAP2B, HEY1, RAD21-AS1, GOLGA1, OTUD7B, GPATCH11, NAA35, MTERF1, MTARC1, CBX6, AP1S3, DDX11L2, DHX35, PAK1IP1, ZNF830, MIR3928, WDR12, AP4B1, TBC1D20, CACNG8, DHX9, LOC643923, TDRKH, ZFP30, JAZF1-AS1,
THOC1, ZNF441, ZNF641, USF3, ZNF23, ADAM9, CHCHD6, DIS3L2, MOB2, CFAP418, CALML4, LACRT, CA6, PDIA4, REV3L, SHISA9, HLX, CIB4, DDX39A, TMEM59, ETFRF1, RBM41, COPG2, ARHGAP5-AS1, SYN2,
PRKRA, PCOLCE2, PRRG1, H2BC26, HMGN4, PITPNB, MEPE, WNK1, OSBPL3, TMEM33, LINC00612, WDR53, TMBIM6, SPIN3, DLX2, SAP25, MZT1, CBX3P2, MPHOSPH10, IQCB1, ATAD5, STMN1, ACAP2, DARS1, IMPA1,
DYNLT2, LOC730102, ABCA11P, ZNF436-AS1, EEF2K, PHF6, MIR125B1, GPKOW, NFU1, SMC5, GAK, CCDC66, TRIM24, SHROOM4, SLC35E3, SLC38A12, RAD51C, FBXL19-AS1, ZSWIM2, TMX2-CTNND1, OXSR1, PDCD6IP, CLUL1, PMS2P5, TXN2,
LOXL1, FLJ37035, PTRHD1, CD46, ZNF234, ZNF680, COL21A1, EFCAB11, RBM18, UTP3, SCARB2, LOC389765, LYPD6, ZDHHC3, PRKCSH, OSBP, COL22A1, PALS1, CEP192, SNORD88A, ACBD5, SUMF1, UBA3, MESP2, CNOT7,
TAF12, HMGN5, TBC1D30, MLEC, PTCD3, PGM1, MYO9A, CCDC18, RAD23B, GSR, IDNK, DEK, ALDH9A1, CTTNBP2NL, TMEM69, PPP2CA, ADORA2B, CCNC, SAMTOR, CCDC7, ZNF485, FHIP1B, USP33, TAF1B, VKORC1L1,
SPATS2, TSC22D1, MAK, SRP19, WDR41, FOXC2, ACAA2, FARS2, PHIP, GLO1, OTUD1, SYNDIG1, RASAL2, RTN2, LOC145783, DZANK1, TMEM14B, HCN1, LANCL1, PSAP, SETD5, CTSH, SCN9A, FBXL14, AURKA,
MTX3, PPCS, GORAB, ACER3, ZBTB16, VWA3A, ADAM19, NR4A3, RIMOC1, DNM3, CDKN2B, SH2D4A, COG3, ZMYM2, MUC12, SMNDC1, RAB14, FOXO3, SRCAP, PLEKHA1, GINS2, PDK3, NIBAN1, MEX3B, MFSD11,
SNORA9, MRPL19, CFAP36, DDX19A, RNF103, CEP170, SQLE, F3, RUFY1, ATP10D, CLASP2, TTC17, LEO1, AZI2, TJP2, NSMCE4A, DHX34, CIAO2B, SLC17A5, DCDC1, KHDRBS2, HSPA4L, UAP1, RAB27A, TEDC2,
GNL3, LACTB2, WDR17, ZNF614, SLC71A2, SLC25A14, CD55, SEC61B, LOC644656, CD93, OCRL, NUDT9, DCAF12, CSDC2, POLK, C19orf44, XPO4, TMOD3, VCP, PBK, ZDHHC12, FMC1, COPB1, POMZP3, DEPDC1,
PCDH7, ERCC6L2, N4BP2L2, DRAM1, PMS2, COLQ, TWSG1, RXYLT1, UNC79, ZNF879, METTL2A, AOX1, FBL, RIC3, HDHD5-AS1, POLG2, RAVER2, KCNJ10, ZNF883, DNAH7, KIAA1328, NUCLEOLIN, NLN, ODAD3, IFT25,
PTPRN2, BBS1, EIF1B, DPYD, ZNF557, RNF217-AS1, KLHL22, COL25A1, TRMT10B, URB1, TRERF1, TSACC, C11orf71, BCL2L14, GOLIM4, SNORD86, WDTC1, NAA16, LOC253044, ERICH6, CIAO2A, MCPH1, CCDC121, RPRD1B, LOC652276,
HSF2, MEIS3, SNX29, KCTD18, ESPNL, MIR2110, ZNF862, ZNF184, RFPL3, LRR1, NKAPD1, EBAG9, MRPS35, TBC1D23, RBM14, AMFR, ZSCAN32, KIF21A, TBCE, DOCK8, ZNRF2, PHYHIPL, C17orf100, ATRNL1, RNPC3,
CHRD, TRIM21, PIEZO2, HEY2, NUDT16, CCDC141, CENPF, CS, CNTNAP2, NPC2, SRGAP1, STYK1, VPS13B, SDCBP2, NME7, SEL1L3, VSIG2, GNAQ, TMLHE, TBCA, GBA1, PRSS55, ITIH5, RUFY2, NIPA2,
PELO, RBBP8, SCG3, SLAIN1, CIRSR, CHN1, GALK2, CTDSPL2, CLOCK, COXFA4, RETREG1, ZFP82, CSTPP1, SAP30L, RAD1, PAOX, DDX60, PATL1, CTNND2, ATF7IP2, CAPZA1, MAPK1IP1L, MIR3150A, MCMBP, PPP1CB,
ZNF169, CKB, SLC22A13, KRIT1, NKX6-1, POGZ, DIMT1, ZNF880, ZNF17, SLC35E2B, FAS-AS1, TNFRSF10A-DT, MAGT1, GGCT, PDK1, RASSF3, GHSR, ZBED1, MIR4667, FNBP1L, SREK1, RAB15, CLDN19, HAUS6, LOC146513,
ZCCHC14, FAM171A1, FRG1, PIP4P2, CEMIP2, NEU3, GIN1, BIRC2, RAD50, FRYL, CLCC1, TRIM44, SSR3, LOC440700, WASH2P, CUTC, THAP6, ANGEL2, GEMIN8, EIF4G2, DOCK5, ZNF542P, CCS, BTBD3, KLK11,
GLOD4, MRPL3, PAQR7, RFK, CHIC1, TMEM65, ALOX12, PPP2R3A, DAB2, NEURL3, MRPS5, PCNX1, AP1B1P1, ZNF396, COX17, MYL11, SORT1, SLC35F1, SHC2, RBPJ, ECE2, WWOX, PDZD8, MPV17, AHI1-DT,
SLC22A4, CMTR2, C1orf220, LINC01465, ANKRD34B, MIR3175, KANSL3, TESK2, MTCP1, EDEM3, OTUD6B, LINC00487, ZNF433, GPR180, LOC100289230, CLEC6A, PNPO, COA1, AMZ2P1, EPS15L1, WDR77, IKZF2, GPR27, JMJD1C, RNF168,
USP9X, FAU, ZNF107, TMEM161B, THOC7, VPS13A, OSMR, ARPC5, ASB13, NADK2, KCNH1, TIPARP, ANKRD36B, TCTN1, SLC25A13, SNORD42B, HEXA-AS1, FBXO40, U2SURP, RRP12, FABP7, BRMS1L, TOX, SPG21, TMEM138,
PTGS2, CCNB2, PTENP1, MTREX, ZNF260, AHR, PPM1D, ANXA1, BAG2, MACROD2, QTMAN, DIAPH1, VBP1, SNX14, GAPVD1, TCP11L1, APOOL, TOGARAM1, CTNNB1, MAIP1, FBXO32, LINC00254, ZNF45, LSM14A, CORIN,
AP3S1, E2F8, ADAT2, RAB2A, MAB21L2, ATP6V1C1, MIR192, LFNG, C8orf33, PCNP, MYH10, H2BC3, ZNF875, ABI2, HCFC2, ATAD2B, BLVRA, B3GLCT, UFSP2, GTF2H2C_2, RRAGA, MRPL39, SUFU, ZNF443, ABTB2,
FIGNL2, LOC643542, CDKN1B, GPCPD1, MRPL37, PLPBP, C1orf174, NECTIN3-AS1, HLTF, RPUSD4, KATNA1, FAXC, ARHGAP12, OMA1, PSD3, FOXO4, CYP2R1, PARD3B, MIR760, PALM2AKAP2, FAM216A, EGLN3, SLIRP-OT1, RPS6KL1, HSPA2,
XRCC4, ING2, USP43, LOC100499484, ZNF285, LOC728752, CAP1, UBE4B, EIF2S3, KIAA0825, URB1-DT, RPL21, AFG3L2, BECN1, SNRPA, ATP5MJ, IMMP2L, SFT2D1, ISOC1, ICE2, SMG1, TUBGCP3, CMC1, RBM17, KRCC1,
FRY, ISCA2, HMGB3, PHF10, PPP2R5C, CLINT1, PACS1, GRM8, SBF2, ZBTB21, VANGL2, ABHD17B, ZIC3, PIGB, VEZT, B3GALNT2, ZNF138, TYW3, TNFRSF10A, TRA2B, IFT54, FAM13B, NRBF2, ZNF638, TRIM13,
IGFBPL1, CLGN, GLUL, CASC2, ASPM, PGRMC2, CNTLN, PACSIN2, MEI1, LZTFL1, GDI2, NUDT15, ZNF671, OTULIN, TWF1, HCG25, EED, TTC13, NDUFA1, AP1AR, TSSC4, CENPO, WDFY3, TEN1-CDK3, TESMIN,
TSPYL1, EIF3A, SCFD1, CHRNB2, PPP3CB, ETV6, GALE, ACTL6A, MAP3K10, IFITM5, ZNF571, UBL5, ZNF575, TMCC1, ITGB8, ACOT9, GTF2A1, CHEK1, SERPINB8, DCAF6, NXPH2, DTD2, AGGF1, ENC1, CELSR1,
OAT, MCTP1, CRCP, NEO1, NUDT16L2P, CCDC171, MARF1, ZFAND6, GATB, EEF1AKMT3, MIR193B, KLHL20, ST3GAL6, SLC25A17, AIRIM, TMEM39A, EMB, UBE2E1, KIAA1958, ZDHHC20, DCAF13, TEX56P, CSNK1G3, SV2B, SERPING1,
DNAJC19, NKX2-8, WDR7, SUGT1P3, ZNF663P, L3HYPDH, KIAA1586, TOM1L1, METTL2B, SKA2, ACTR6, ATP6V0A1, MIR4781, CDK5RAP2, LINS1, ZCCHC9, USP6NL, DDX31, SYK, NDUFA5, ZCCHC3, CHLSN, FAM151A, ZNF726, GTPBP4,
TMTC2, ASPH, DCBLD1, ARMC8, SCGB1B2P, ACBD6, UBE3A, SLC35F5, PSMD6, TRPM3, METTL23, HVCN1, MCCC2, EPB41L2, NUDT11, TTC28-AS1, MRPS28, PNPT1, PPAT, SPATA17, KLHL28, RNASEL, TMEM60, PSMC6, CISD2,
DPY19L3, NPTN, TP53BP2, MYL12A, SCAF4, ZFP91-CNTF, FGD6, HDGFL3, HENMT1, CAMSAP3, SMCHD1, BCL2L11, TMEM184C, AFDN-DT, APC, SLC30A5, RABGAP1, PSMA3, NEIL3, WDR3, TRAPPC2B, MIS18BP1, CBLB, SMC4, GAREM1,
DNAH14, SGPL1, RALYL, OAZ2, VGLL3, TSPAN3, H4C16, ABCA5, DTD1, ZNF674, ZNF223, COX11, STARD7, CCNYL1, TRMT6, ATF7IP, ZBBX, TMEM222, INTS9, PA2G4, ZRANB3, MSL3, ZFX, ASB7, SCAF11,
DNAJC27-AS1, HNRNPA0, ZNF33B, MRRF, LOC100270746, FAM76A, BAALC-AS2, ITGB1BP1, TM2D3, POLR2K, DTWD2, SGMS2, SEMA3C, VTI1A, SACS, UBLCP1, ACSBG1, MYCBP, NAB1, SUCLG1, PIGW, S1PR3, MALT1, BBS12, PI4K2A,
FEM1C, TRABD, MIR518A1, TAC1, ANKRD26, HAPLN3, PIGU, TEX10, VSIG10, DNAJC3, GAS2L3, NAA15, NDUFAF6, HDAC1, ZNF214, RGS5, CLK1, HGSNAT, KDM2A, ZNF845, ELP4, KDM6A, RRN3, ZNF613, PIGZ,
SLC12A2, SCAI, MDGA2, IDH1, IPO9, TBC1D4, TCAIM, KLHL2, CTNNBIP1, HDDC2, IFNAR1, QTRT2, DND1, FAM110B, SMYD4, PPOX, CRYZ, TRMT1L, SYT17, SWT1, GBX1, ZNF8, SLC25A20, ALOX5, ZDHHC14,
NOA1, MIR155HG, RFX1, TMC7, NLRP12, IKBIP, PRKAA2, PDE7A, MUTYH, ERCC1, MPHOSPH8, SCARNA11, EHD3, XPOT, TM7SF3, MRPS30, UHRF1, CDS1, TPP2, DMAC1, TFRC, ZNF420, STARD4, NELL1, ZNF43,
C12orf60, CEP19, CMPK1, HMX2, PRAC2, PWWP2A, DDX55, MRPL49, VPS33A, SLC35E2A, IARS2, TRAPPC10, RNF11, RWDD1, DAZL, SGCB, TMEM72, PLPPR4, DUS2, STXBP3, CNST, FLJ33534, SYT1, ACCS, KLHL5,
ACVR2A, ISM1, SS18, LRBA, SLC25A40, HACD2, BTRC, MDFIC, RSBN1, ZDHHC4, LOC100506083, C2orf15, KNTC1, RDX, MAGED1, MYO6, DUSP16, SEPTIN2, CSTF2T, AAAS, ARL13B, DONSON, ZSCAN12, KIF23, AP1G2,
ALMS1, SSB, TERF2IP, PRXL2A, PAXBP1-AS1, TMEM8B, POLR2D, NEBL, CHRNA5, DUSP22, NAP1L2, KAT7, MRPS10, FAM168B, SLC25A53, FAM149A, ESRP1, XRRA1, ZNF84, UGGT2, NAXD, CDKL2, AKR1A1, RECQL, IFT122,
PYROXD2, PRDM10-DT, AP1S2, ATOSA, EAF2, DNASE2, MAP3K3, PLPP1, AJM1, USP49, GBE1, MCAT, ZNF639, BKGD, NUDT19, CCT8, HECTD1, TUBD1, ABHD4, BLOC1S4, GTF2F2, PLXNA4, PPP1R12B, RMP64, CPZ,
ZNF622, STXBP6, FOXA3, C11orf65, NIPAL1, MIR27B, MIR4767, HARBI1, BMPR2, MTIF3, AGTPBP1, IGFBP5, CENPK, GTF2E2, SLC4A4, ZCRB1, NSD3, FAM76B, XPR1, NETO2, ZC3HC1, RMND5A, KLHL8, MIR3650, TMEM209,
NAA38, CC2D1A, CCDC146, VPS4A, YJU2, GPHRB, DGCR5, UBL3, MIR4470, ZNF345, DSE, AFDN, RBL2, FSTL1, HMGB1, NOP10, EPM2AIP1, AUH, SRRT, FABP5, TTC8, HAS2, TBCEL, TPR, GALNT11,
FANCI, HMGN1, CACHD1, CHRAC1, SLC35B4, PAPOLA, MYADM, MSANTD2, ATP8A2, ARHGEF11, SNX7, NHLRC3, CKS2, MIR2276, NRG3, CTSV, TMEM106B, TGFBR2, ILRUN, FAM91A1, TK2, PCCB, PARVA, RAB11FIP3, ARMCX1,
EXOC3L2, TAF5, SP2, COL15A1, MTHFS, ERCC6L, H2AC11, MIR3191, ZNF429, MIR24-1, EIF5B, CSF2RA, MAP4, IRAK1BP1, SOX30, RNF2, REV1, CPAP, SYT14, ADCYAP1, DIP2A, PEX13, ZNF644, NOP14, FAF2,
SLC1A4, ADAM10, TNFAIP8, HEBP2, PROSER1, ESCO1, BBS9, ZCCHC24, SUGT1, SKAP2, MTAP, GATAD1, FAM201A, TRMT2B, RAPGEF5, ADI1, RAI1, TRIT1, ZNF790, CYCS, IQGAP2, PSMD11, RBMS3, PASD1, OCIAD1,
EMC3, NDUFB6, GPALPP1, ARID4A, LOC100128164, SMC1A, TBK1, KPNA4, SPCS3, RANGRF, CEP57L1, MYO3A, FRA10AC1, PRDM12, PPM1H, PTGES3, FERRY3, WAPL, MYLIP, TAF1D, CDC37L1, DBR1, MIR4422, PLXNC1, RBIS,
TEX30, ZFYVE9, SPTY2D1, COG5, ARGLU1, SEPTIN7, CCT6A3P, MKKS, GCNA, DOCK4, TRIM5, HARS2, SEC62, PPIL4, PLEKHH1, NUP35, MINDY2, PROM1, FRMD3, ZNF793, HBP1, LOC645513, TMEM129, CRLS1, ATF7,
ZNF525, HSD17B14, GPBP1, MIR193A, ADAMTS15, DNTT, NIPBL, NEK4, LOC375196, SLC5A6, FAM3C, GPAM, ZNF800, PBX1, ASPHD2, CCDC59, TIMM22, NAF1, ZNF292, HPS4, HDHD2, TMED2, CACNA2D1, GPR151, ARL5B,
ALDH5A1, IL17B, OAZ3, PDIA3, TPK1, SMARCE1, GDAP2, ZNF81, HACL1, LYRM4, TERB1, RSL24D1, FKBP4, AFTPH, RSL1D1, PNPLA5, RWDD4, OGA, NBN, TRDMT1, ACSL6, OSR2, TMEM267, GPATCH2, ZNF2,
SNX27, HOXC11, BASP1, TMEM260, MIX23, EPO, LRRC8B, PNPLA4, KBTBD2, UFL1, MICU3, LOC440461, TRIP13, HNRNPUL1, SSMEM1, ZNF317, SNRPD3, VDAC3, TNFAIP3, PRR23A, ZNF41, CAGE1, MIR205, MAST2, RBM14-RBM4,
ANXA7, RTF2, FNIP1, ADGRV1, PRMT9, TM4SF5, CST9, COX16, INTS12, APPL2, PGRMC1, MTERF3, TRAFD1, HIPK3, CETN3, RIN1, CLPB, KCTD3, LOC100505549, EIF4E, DCUN1D5, TCTN3, THAP2, SOS2, SLC44A2,
GKAP1, GLI3, GALNT3, YWHAH, TMEM164, ATG4A, CENPBD1P, KDM4D, TAFA4, PYROXD1, DGAT1, MISO1, KIT, GSTCD, ZNF502, E2F5, RBM12B, OPHN1, RECQL5, PPA2, HSP90AA1, LNPEP, B2M, STRBP, SPA17,
RPS6KA5, CEP44, PIK3CA, AGFG1, TIAL1, ZNF391, CARD8-AS1, C1RL, LYST, EPG5, SOX15, DEFB119, PARPBP, SOCS5, HNRNPH1, MCM6, LINC00852, NCAPD3, IGFBP3, UBR1, MIR4732, ZNF385B, RNF115, CACNA1S, CHAMP1,
RWDD3, UBXN11, RFC4, SLFN13, SNORD81, PAPOLB, CYP4V2, LAGE3, ACTN3, ZNF75A, ARRDC1-AS1, PRR11, SNORD88B, RPS6KA6, GK5, ANKIB1, SHOC2, TMEM219, VPS53, COA6, ZNF761, OXNAD1, UBN1, CADPS2, STK4,
EHHADH, SMC1B, MIR1258, GMFB, DNAJC10, SCN8A, HTATIP2, ST7-OT4, ATP5MC3, SNORA17A, SLC39A8, ATIC, STK40, MSRB3, TP53INP1, SERAC1, TCAF1, NEK1, H4C12, TMEM196, NID1, PRUNE2, YTHDF3, MYORG, QSOX1,
FAM89A, NUF2, TTC14, GPD2, MIF, SNORA70, BMP8A, TRIO, ZDHHC6, RNF180, MIGA1, ABCA3, ANXA11, SNORA5B, MYO19, IFT57, ICA1, UBE2L3, ANO5, ZNF140, MLNR, PPP1R21, EDC3, AARD, CD24,
POLD3, COX18, POLR1H, HNRNPR, PABIR1, TP53, GARRE1, DMXL2, PIBF1, MAP2K4, HOOK1, DTX3L, MTRF1L, MALSU1, CIMIP6, KANK1, ATXN1L, PSMC4, COTL1, C1orf56, STX8, PXT1, KIF5B, ZKSCAN3, DHRSX,
UTP18, MTMR7, TTC32, FLT1, WIPF2, SCLT1, TFB2M, VMP1, SMIM20, EXO5, KLHL4, ANKRD13C, RAD51, ABHD10, TXNL4A, VMA22, PANX1, ABCB7, RIBC1, KL, HTRA1, YES1, AGL, RAET1K, NPM2,
PKN2, SPIRE1, ATP8A1, CCNO, API5, ZFP3, MRPL33, CLPX, IFTAP, RFX3, MIR548Z, AP4E1, HPRT1, FAM185A, DCK, MARK1, ROBO3, BNC2, SDF2, TAF2, ADRM1, VIPAS39, AGMAT, TBX3, GCFC2,
TMEM175, VIRMA, ID4, COBLL1, PISD, RPGR, MBD5, E2F7, MYH2, SNORD100, PSMB2, MYLK-AS1, POLR1A, EIF2B1, TIGD1, LOC100506368, PDCD4, ATP5F1E, DNAJA3, STK39, MTUS1, TENT5A, UBE2Q2P1, RPS6KB1, EYA3,
ZNF503-AS2, NMRAL1, SMPD4, ACSL4, FOXA1, PRKN, MYO1A, LAMP1, UBE2A, POLR2B, DBX2, GTF3C6, RADIL, JPX, ZNG1B, NOL8, KCNK1, MIR4522, TCF23, ARHGAP18, STXBP4, PDCD2, MATN3, TYMSOS, DUSP14,
HSD17B11, CHCHD7, CCN2, CEP295, NDE1, SMARCA1, C2orf69, GOSR1, RPL21P28, PRMT3, PSMC3IP, NDUFB4, MDH1, PABIR2, CARINH, DNAAF9, UHRF2, PIGN, MUL1, GCLM, IL6ST, ABCG2, MOS, POLA2, SPTLC2,
ZNF212, FAM120C, UTP20, TTLL11, MSRB2, PPP2R5A, LTV1, C4orf36, DBF4B, CARNMT1, AP3M1, LZTS3, BOC, SUZ12P1, EFL1, C8orf76, SPCS2, HSPH1, H3-3A, SNX16, ADAMTS20, EIF5A2, BRAP, AGBL3, UBE3B,
SLC19A2, KIF22, MOSMO, TGFBR1, HEXD, COL9A2, SH3TC2, SCD, MTR, STAG3L4, MAP4K4, MAP3K4, LSM6, DNAJC17, MOV10, ZNF559-ZNF177, COG6, BAG1, SPACA5, OXA1L, ZRSR2, SYNE2, TMEM59L, ANKRA2, GPR107,
BMS1, BABAM2, RTCA, CCT6B, RGS6, GLUD1, DSEL, NR2C1, BTN2A2, CHD4, CEP162, PPP4R3A, TRAF3IP2-AS1, ZNF503, BBS2, MED30, GCSH, PGBD4, GREM1, KTN1, MIR4442, BCKDHB, SMIM43, CDCP1, RPS6,
CLPTM1, EEF1G, TSR2, AUTS2, EP300, ZDBF2, SLC16A1, CCDC15, LUC7L2, NRBP1, RANBP17, MIA3, GAN, SPSB4, PTPN11, HOXC13, IFIH1, TNPO1, ANKRD17, BDP1, ERCC8, STRADB, PRPF8, CLN5, ERCC6L2-AS1,
ZDHHC17, SACK1B, ATP11B, SSR1, LMBRD1, YIPF4, C16orf96, FAM234B, ZNF708, YTHDC1, MIR1538, PGAP1, ZIK1, TM4SF18, NALF1, PAPSS1, HMGCL, ECHDC1, CPXM2, LRP6, GPR135, ITGB3, NFIC, SAXO2, ATP23,
TSG101, PTCD2, CTH, GUCD1, PSMA5, RIPK1, STRAP, ZNF583, RHPN1-AS1, SLC7A10, STN1, TRMT5, USO1, EPS8, SOWAHC, ERMP1, ARMC3, CUL3, KCTD10, DHX36, ZNF710, C15orf61, ERG28, ANO6, GPC4,
TRUB1, ZNF681, PPIL2, GEN1, POC5, GNS, ORC6, SSC5D, CHST6, ZFYVE27, FANCC, ZNF597, RBL1, RARS1, PRM3, CFAP77, LOC100128239, CYLD, BNIP2, AK5, SORD, ZNF566, USP25, PPME1, BRD10,
ERMAP, INPP1, RBM39, RLN1, BMP6, NARF, BOD1L1, HOOK3, CPSF3, SLC23A1, DUSP4, DNAH6, PSMD14, MVB12B, LOC100507557, IFT38, UBAP1, ARSK, LRCH1, EGFEM1P, NDUFA10, ANKRD49, NDUFS4, LRRC34, CCDC61,
TIPARP-AS1, MOSPD2, BRD9, ACP1, ZNF510, MRPL42, PSMC1, DYM, PPFIA1, HYCC1, DBF4, CDC14B, SACM1L, MIR4658, MIR10B, C5orf47, PTPMT1, MCUR1, PRKAG3, NSRP1, RPL17, AIMP2, SELENOH, GGH, ARHGAP24,
BLMH, NONO, UBE2K, CCNI, SNORD115-41, USP42, CENPV, SLC35B3, MBD6, SGO1, TMEM243, CDKN2AIP, FANCL, ZNF764, CFLAR, DDRGK1, L2HGDH, RBM44, ATG10, MAD2L1, MRPS18C, TTK, BMAL2, WIZ, H2AC4,
AP3M2, ZNF555, BST1, CACNB2, TBL2, SLK, TMEM68, PDE12, NAA40, HEMK2, APTX, CDC26, SNORA32, FAM161B, H2BC18, MIR34C, COPS3, USP3, PIK3C3, TTTY15, LOC100129361, PEX39, ART3

Set: H3K27ac_iPS DF 19.11
